GO term: dTMP biosynthetic process
Species: Arabidopsis thaliana
Database: Gene Ontology annotations
Description: The chemical reactions and pathways resulting in the formation of dTMP, deoxyribosylthymine monophosphate (2'-deoxyribosylthymine 5'-phosphate).
Identifier: GO:0006231
Synonyms: dTMP anabolism; dTMP biosynthesis; dTMP formation; dTMP synthesis
Parent terms: is a pyrimidine deoxyribonucleoside monophosphate biosynthetic process; is a pyrimidine deoxyribonucleotide biosynthetic process; is a dTMP metabolic process
Child terms with annotated genes: dTMP salvage (2)
Aspect: biological process
Evidence codes: IBA biological aspect of ancestor; IEA electronic annotation

Genes annotated directly (3):
- AT2G21550 (Bifunctional dihydrofolate reductase/thymidylate synthase): involved in, IEA; IBA
- THY-1 (thymidylate synthase 1): involved in, IEA; IBA
- THY-2 (thymidylate synthase 2): involved in, IEA; IBA

Further genes annotated to more specific terms (2):
TK1a, TK1b
